Organism: Homo sapiens
Source: Enrichr library Virus-Host PPI P-HIPSTer 2020
Set type: human proteins that interact, or are predicted to interact, with a virus or viral protein
Resource: http://phipster.org/

Genes (20):
- ARHGEF4 (Rho guanine nucleotide exchange factor 4)
- BAG3 (BAG cochaperone 3)
- EGFR (epidermal growth factor receptor)
- ELAVL1 (ELAV like RNA binding protein 1)
- ESR1 (estrogen receptor 1)
- EZR (ezrin)
- FN1 (fibronectin 1)
- GRB2 (growth factor receptor bound protein 2)
- ITGA4 (integrin subunit alpha 4)
- MSN (moesin)
- RAD23B (RAD23 nucleotide excision repair protein B)
- SQSTM1 (sequestosome 1)
- SRC (SRC proto-oncogene, non-receptor tyrosine kinase)
- STAT3 (signal transducer and activator of transcription 3)
- SUMO1 (small ubiquitin like modifier 1)
- SUMO2 (small ubiquitin like modifier 2)
- TARS1 (threonyl-tRNA synthetase 1)
- UBD (ubiquitin like modifier D)
- VARS1 (valyl-tRNA synthetase 1)
- VCAM1 (vascular cell adhesion molecule 1)

Gene list: Human papillomavirus 142 transforming protein (gene: E7)
